Gene set: Diminished ovarian reserve
Species: Homo sapiens
Database: Enrichr library DisGeNET
Set type: genes associated with a disease
Resource: https://www.disgenet.org

Genes (17):
POF1B, FSTL3, DIAPH2, TP53INP2, SOCS2, CCN2, LHCGR, BRD2, GDF9, PTGS2, AR, AMH, ABO, CXXC5, MIR22, FOXC1, FMR1
